ARFGEF1
Homo sapiens, miEAA, NPInter precursor

microRNAs (2):
hsa-mir-196a-2, hsa-mir-320a
